Organism: Homo sapiens
Source: TransmiR v3, ChIP-seq

Level 1: binding at a predicted promoter (265):
hsa-let-7a-3, hsa-let-7b, hsa-mir-101-1, hsa-mir-10392, hsa-mir-10393, hsa-mir-10394, hsa-mir-10395, hsa-mir-10396a, hsa-mir-10396b, hsa-mir-10397, hsa-mir-10398, hsa-mir-10399, hsa-mir-10401, hsa-mir-10523, hsa-mir-10a, hsa-mir-1179, hsa-mir-1184-1, hsa-mir-1184-2, hsa-mir-1184-3, hsa-mir-1199, hsa-mir-12114, hsa-mir-12115, hsa-mir-12119, hsa-mir-12122, hsa-mir-12124,
hsa-mir-12127, hsa-mir-12129, hsa-mir-12130, hsa-mir-12133, hsa-mir-12135, hsa-mir-12136, hsa-mir-1225, hsa-mir-1234, hsa-mir-124-3, hsa-mir-1243, hsa-mir-1249, hsa-mir-1271, hsa-mir-1277, hsa-mir-128-2, hsa-mir-1282, hsa-mir-1285-2, hsa-mir-1288, hsa-mir-129-2, hsa-mir-1301, hsa-mir-1302-10, hsa-mir-1302-2, hsa-mir-1302-3, hsa-mir-1302-5, hsa-mir-1302-9, hsa-mir-130a,
hsa-mir-132, hsa-mir-137, hsa-mir-139, hsa-mir-146b, hsa-mir-1470, hsa-mir-153-1, hsa-mir-1538, hsa-mir-15a, hsa-mir-15b, hsa-mir-16-1, hsa-mir-16-2, hsa-mir-181a-2, hsa-mir-181b-2, hsa-mir-1843, hsa-mir-190a, hsa-mir-1915, hsa-mir-192, hsa-mir-193b, hsa-mir-194-2, hsa-mir-195, hsa-mir-196a-1, hsa-mir-197, hsa-mir-21, hsa-mir-212, hsa-mir-219a-1,
hsa-mir-2355, hsa-mir-23a, hsa-mir-24-2, hsa-mir-2467, hsa-mir-2681, hsa-mir-2682, hsa-mir-26a-1, hsa-mir-26b, hsa-mir-27a, hsa-mir-3124, hsa-mir-3134, hsa-mir-3143, hsa-mir-3174, hsa-mir-3178, hsa-mir-3180-1, hsa-mir-3180-2, hsa-mir-3180-3, hsa-mir-3180-4, hsa-mir-3180-5, hsa-mir-3183, hsa-mir-3184, hsa-mir-3188, hsa-mir-3190, hsa-mir-3191, hsa-mir-3197,
hsa-mir-3199-1, hsa-mir-3202-1, hsa-mir-320b-1, hsa-mir-339, hsa-mir-342, hsa-mir-3613, hsa-mir-3619, hsa-mir-3622b, hsa-mir-3648-1, hsa-mir-3648-2, hsa-mir-3649, hsa-mir-365a, hsa-mir-3661, hsa-mir-3663, hsa-mir-3665, hsa-mir-3671, hsa-mir-3678, hsa-mir-3714, hsa-mir-3908, hsa-mir-3913-1, hsa-mir-3913-2, hsa-mir-3919, hsa-mir-3927, hsa-mir-3928, hsa-mir-3975,
hsa-mir-422a, hsa-mir-4256, hsa-mir-4258, hsa-mir-4267, hsa-mir-4285, hsa-mir-4301, hsa-mir-4304, hsa-mir-4322, hsa-mir-4425, hsa-mir-4440, hsa-mir-4441, hsa-mir-4442, hsa-mir-4446, hsa-mir-4464, hsa-mir-4466, hsa-mir-4473, hsa-mir-4474, hsa-mir-4477a, hsa-mir-4486, hsa-mir-4487, hsa-mir-4488, hsa-mir-4496, hsa-mir-449a, hsa-mir-449b, hsa-mir-449c,
hsa-mir-4505, hsa-mir-4508, hsa-mir-4514, hsa-mir-4520-2, hsa-mir-4521, hsa-mir-4522, hsa-mir-4530, hsa-mir-4638, hsa-mir-4656, hsa-mir-4660, hsa-mir-4665, hsa-mir-4672, hsa-mir-4674, hsa-mir-4677, hsa-mir-4678, hsa-mir-4697, hsa-mir-4705, hsa-mir-4710, hsa-mir-4712, hsa-mir-4728, hsa-mir-4731, hsa-mir-4736, hsa-mir-4737, hsa-mir-4743, hsa-mir-4746,
hsa-mir-4750, hsa-mir-4754, hsa-mir-4757, hsa-mir-4763, hsa-mir-4767, hsa-mir-4793, hsa-mir-4794, hsa-mir-4800, hsa-mir-486-1, hsa-mir-497, hsa-mir-5002, hsa-mir-5004, hsa-mir-505, hsa-mir-5188, hsa-mir-5191, hsa-mir-548ak, hsa-mir-548f-1, hsa-mir-548f-3, hsa-mir-548h-2, hsa-mir-548v, hsa-mir-5584, hsa-mir-563, hsa-mir-564, hsa-mir-568, hsa-mir-5680,
hsa-mir-5684, hsa-mir-5692c-2, hsa-mir-5693, hsa-mir-5696, hsa-mir-5703, hsa-mir-5704, hsa-mir-5707, hsa-mir-5708, hsa-mir-5787, hsa-mir-582, hsa-mir-592, hsa-mir-604, hsa-mir-6073, hsa-mir-6080, hsa-mir-6083, hsa-mir-6089-1, hsa-mir-6090, hsa-mir-6129, hsa-mir-613, hsa-mir-6131, hsa-mir-6132, hsa-mir-615, hsa-mir-639, hsa-mir-6501, hsa-mir-6505,
hsa-mir-6511a-2, hsa-mir-6529, hsa-mir-663a, hsa-mir-670, hsa-mir-6724-1, hsa-mir-6724-2, hsa-mir-6724-3, hsa-mir-6724-4, hsa-mir-6730, hsa-mir-6731, hsa-mir-6757, hsa-mir-6763, hsa-mir-6764, hsa-mir-6770-2, hsa-mir-6780b, hsa-mir-6782, hsa-mir-6795, hsa-mir-6796, hsa-mir-6798, hsa-mir-6833, hsa-mir-6859-2, hsa-mir-6872, hsa-mir-6880, hsa-mir-6886, hsa-mir-7-2,
hsa-mir-7-3, hsa-mir-7112, hsa-mir-7155, hsa-mir-7845, hsa-mir-8057, hsa-mir-8065, hsa-mir-8076, hsa-mir-8078, hsa-mir-8082, hsa-mir-8089, hsa-mir-9-1, hsa-mir-9-2, hsa-mir-9-3, hsa-mir-938, hsa-mir-9903

Level 2: binding at a promoter supported by high-throughput data (686):
hsa-mir-1273d, hsa-mir-3615, hsa-mir-6767, hsa-mir-941-5, hsa-mir-4512, hsa-mir-6754, hsa-mir-6835, hsa-mir-1302-4, hsa-mir-874, hsa-mir-4654, hsa-mir-4511, hsa-mir-6772, hsa-mir-941-1, hsa-mir-6823, hsa-mir-183, hsa-mir-5697, hsa-mir-6797, hsa-mir-3155a, hsa-mir-340, hsa-mir-3654, hsa-mir-4640, hsa-mir-500a, hsa-mir-6854, hsa-mir-940, hsa-mir-3653,
hsa-mir-1231, hsa-mir-3677, hsa-mir-7854, hsa-mir-6816, hsa-mir-548al, hsa-mir-3136, hsa-mir-3960, hsa-mir-4480, hsa-mir-1183, hsa-mir-933, hsa-mir-1287, hsa-mir-6750, hsa-mir-7851, hsa-mir-6859-1, hsa-mir-548aa-2, hsa-mir-4647, hsa-mir-6758, hsa-mir-6165, hsa-mir-769, hsa-mir-550a-1, hsa-mir-4795, hsa-mir-3138, hsa-mir-6734, hsa-mir-3929, hsa-mir-548j,
hsa-mir-4427, hsa-mir-922, hsa-mir-6785, hsa-mir-4681, hsa-mir-4796, hsa-mir-6790, hsa-mir-7107, hsa-mir-107, hsa-mir-6732, hsa-mir-5585, hsa-mir-424, hsa-mir-548a-3, hsa-mir-1289-1, hsa-mir-4729, hsa-mir-4323, hsa-mir-580, hsa-mir-4444-1, hsa-mir-1303, hsa-mir-5000, hsa-mir-146a, hsa-mir-4666a, hsa-mir-4777, hsa-mir-8086, hsa-mir-4690, hsa-mir-6871,
hsa-mir-1203, hsa-mir-6751, hsa-mir-501, hsa-mir-6894, hsa-mir-941-3, hsa-mir-1200, hsa-mir-6819, hsa-mir-7150, hsa-mir-4469, hsa-mir-1227, hsa-mir-6780a, hsa-mir-5009, hsa-mir-455, hsa-mir-1285-1, hsa-mir-3662, hsa-mir-921, hsa-mir-6874, hsa-mir-6779, hsa-mir-3127, hsa-mir-7976, hsa-mir-548o-2, hsa-mir-6738, hsa-mir-6888, hsa-mir-4326, hsa-mir-425,
hsa-mir-3163, hsa-mir-640, hsa-mir-4799, hsa-mir-6755, hsa-mir-103a-1, hsa-mir-6817, hsa-mir-140, hsa-mir-3652, hsa-mir-5096, hsa-mir-4775, hsa-mir-1284, hsa-mir-3157, hsa-mir-6511a-1, hsa-mir-5047, hsa-mir-6862-2, hsa-mir-644a, hsa-mir-1305, hsa-mir-3944, hsa-mir-3198-1, hsa-mir-3657, hsa-mir-588, hsa-mir-548aw, hsa-mir-635, hsa-mir-92a-1, hsa-mir-6869,
hsa-mir-660, hsa-mir-6812, hsa-mir-627, hsa-mir-6840, hsa-mir-555, hsa-mir-193a, hsa-mir-6866, hsa-mir-6844, hsa-mir-4695, hsa-mir-301b, hsa-mir-450a-2, hsa-mir-6741, hsa-mir-7109, hsa-mir-3614, hsa-mir-6825, hsa-mir-151a, hsa-mir-6814, hsa-mir-365b, hsa-mir-4688, hsa-mir-4642, hsa-mir-1281, hsa-mir-548au, hsa-mir-4263, hsa-mir-3917, hsa-mir-8055,
hsa-mir-4691, hsa-mir-3658, hsa-mir-19b-1, hsa-mir-3165, hsa-mir-8063, hsa-mir-8072, hsa-mir-33b, hsa-mir-98, hsa-mir-6770-3, hsa-mir-562, hsa-mir-4641, hsa-mir-3122, hsa-mir-4698, hsa-mir-502, hsa-mir-6849, hsa-mir-591, hsa-mir-548as, hsa-mir-6807, hsa-mir-671, hsa-mir-4748, hsa-mir-1914, hsa-mir-6791, hsa-mir-148b, hsa-mir-1255b-2, hsa-mir-548ar,
hsa-mir-3978, hsa-mir-1273h, hsa-mir-8075, hsa-mir-6832, hsa-mir-4733, hsa-mir-6777, hsa-mir-3192, hsa-mir-4999, hsa-mir-3125, hsa-mir-589, hsa-mir-6515, hsa-mir-4254, hsa-mir-148a, hsa-mir-4453, hsa-mir-6892, hsa-mir-1273g, hsa-mir-548s, hsa-mir-6075, hsa-mir-4782, hsa-mir-4658, hsa-mir-612, hsa-mir-581, hsa-mir-5695, hsa-mir-6808, hsa-mir-595,
hsa-mir-5003, hsa-mir-7974, hsa-mir-6889, hsa-mir-26a-2, hsa-mir-1272, hsa-mir-3199-2, hsa-mir-1178, hsa-mir-6742, hsa-mir-3164, hsa-mir-4785, hsa-mir-632, hsa-mir-30d, hsa-mir-4741, hsa-mir-1255a, hsa-mir-4651, hsa-mir-3173, hsa-mir-5091, hsa-mir-6752, hsa-mir-6740, hsa-mir-4749, hsa-mir-664b, hsa-mir-1976, hsa-mir-7113, hsa-mir-1268b, hsa-mir-101-2,
hsa-mir-6776, hsa-mir-4646, hsa-mir-607, hsa-mir-6891, hsa-mir-3153, hsa-mir-6719, hsa-mir-6727, hsa-mir-550a-3, hsa-mir-2277, hsa-mir-5587, hsa-mir-4655, hsa-mir-611, hsa-mir-3121, hsa-mir-583, hsa-mir-4673, hsa-mir-4499, hsa-mir-7855, hsa-mir-765, hsa-mir-4439, hsa-mir-6855, hsa-mir-320b-2, hsa-mir-6717, hsa-mir-586, hsa-mir-609, hsa-mir-744,
hsa-mir-484, hsa-mir-3128, hsa-mir-623, hsa-mir-4738, hsa-mir-2278, hsa-mir-3659, hsa-mir-423, hsa-mir-4725, hsa-mir-1238, hsa-mir-7152, hsa-mir-6733, hsa-mir-345, hsa-mir-6799, hsa-mir-4461, hsa-mir-3158-1, hsa-mir-762, hsa-mir-4315-1, hsa-mir-4482, hsa-mir-601, hsa-mir-4774, hsa-mir-616, hsa-mir-6084, hsa-mir-23b, hsa-mir-1181, hsa-mir-6853,
hsa-mir-6837, hsa-mir-6836, hsa-mir-27b, hsa-mir-3193, hsa-mir-142, hsa-mir-4500, hsa-mir-6747, hsa-mir-301a, hsa-mir-620, hsa-mir-3120, hsa-mir-626, hsa-mir-6806, hsa-mir-7108, hsa-mir-346, hsa-mir-4685, hsa-mir-6865, hsa-mir-210, hsa-mir-6786, hsa-mir-5089, hsa-mir-553, hsa-mir-532, hsa-mir-1908, hsa-mir-3611, hsa-mir-1276, hsa-mir-6856,
hsa-mir-6843, hsa-mir-362, hsa-mir-185, hsa-mir-6504, hsa-mir-643, hsa-mir-4295, hsa-mir-1273f, hsa-mir-1180, hsa-mir-6514, hsa-mir-4657, hsa-mir-5706, hsa-mir-1182, hsa-mir-6803, hsa-mir-3909, hsa-mir-5010, hsa-mir-1273c, hsa-mir-6879, hsa-mir-1253, hsa-mir-4722, hsa-mir-5582, hsa-mir-4762, hsa-mir-548c, hsa-mir-1469, hsa-mir-576, hsa-mir-548at,
hsa-mir-942, hsa-mir-1296, hsa-mir-95, hsa-mir-4534, hsa-mir-6820, hsa-mir-6081, hsa-mir-3651, hsa-mir-3656, hsa-mir-941-4, hsa-mir-147b, hsa-mir-1254-1, hsa-mir-941-2, hsa-mir-6512, hsa-mir-4766, hsa-mir-634, hsa-mir-29c, hsa-let-7d, hsa-mir-943, hsa-mir-378j, hsa-mir-1537, hsa-mir-378a, hsa-mir-3194, hsa-mir-106b, hsa-mir-1292, hsa-mir-659,
hsa-mir-3692, hsa-mir-1539, hsa-mir-1229, hsa-mir-3912, hsa-mir-3605, hsa-mir-4639, hsa-let-7f-2, hsa-mir-499a, hsa-mir-3941, hsa-mir-6766, hsa-mir-3160-1, hsa-mir-4420, hsa-mir-6743, hsa-mir-17, hsa-mir-548l, hsa-mir-548b, hsa-mir-600, hsa-mir-658, hsa-mir-4687, hsa-mir-4715, hsa-mir-648, hsa-mir-30e, hsa-mir-188, hsa-mir-3926-1, hsa-mir-6070,
hsa-mir-4709, hsa-mir-6508, hsa-mir-3181, hsa-mir-8066, hsa-mir-4312, hsa-mir-4517, hsa-mir-4479, hsa-mir-5586, hsa-mir-3922, hsa-mir-544b, hsa-mir-676, hsa-mir-4448, hsa-mir-4637, hsa-mir-5190, hsa-mir-6729, hsa-mir-4755, hsa-mir-7703, hsa-mir-597, hsa-mir-569, hsa-mir-1291, hsa-mir-6831, hsa-mir-3609, hsa-mir-6885, hsa-mir-4787, hsa-mir-187,
hsa-mir-4644, hsa-mir-191, hsa-mir-6516, hsa-mir-500b, hsa-mir-128-1, hsa-mir-33a, hsa-mir-24-1, hsa-mir-5581, hsa-mir-3916, hsa-mir-3691, hsa-mir-4784, hsa-mir-8064, hsa-mir-6852, hsa-mir-3679, hsa-mir-6125, hsa-mir-1322, hsa-mir-6883, hsa-mir-6861, hsa-mir-4720, hsa-mir-6783, hsa-mir-625, hsa-mir-6759, hsa-mir-450b, hsa-mir-6770-1, hsa-mir-548k,
hsa-mir-28, hsa-mir-6771, hsa-mir-647, hsa-mir-93, hsa-mir-4771-2, hsa-mir-29b-2, hsa-mir-5688, hsa-mir-4459, hsa-let-7i, hsa-mir-3680-1, hsa-mir-4724, hsa-mir-4635, hsa-mir-6737, hsa-mir-6864, hsa-mir-593, hsa-mir-198, hsa-mir-3942, hsa-mir-630, hsa-mir-6881, hsa-mir-4633, hsa-mir-22, hsa-mir-548e, hsa-mir-575, hsa-mir-624, hsa-mir-32,
hsa-mir-6781, hsa-mir-636, hsa-mir-3162, hsa-mir-1343, hsa-mir-6842, hsa-mir-3140, hsa-mir-6735, hsa-mir-3130-2, hsa-mir-1224, hsa-mir-6882, hsa-mir-6736, hsa-mir-761, hsa-mir-6769a, hsa-mir-6826, hsa-mir-6749, hsa-mir-4779, hsa-mir-1237, hsa-mir-6877, hsa-mir-4676, hsa-mir-637, hsa-mir-621, hsa-mir-4422, hsa-mir-4751, hsa-mir-6802, hsa-mir-6721,
hsa-mir-6789, hsa-mir-182, hsa-mir-298, hsa-mir-2110, hsa-mir-6509, hsa-mir-7706, hsa-mir-503, hsa-mir-3680-2, hsa-mir-4449, hsa-mir-3684, hsa-mir-2909, hsa-mir-6506, hsa-mir-7-1, hsa-mir-4447, hsa-mir-20a, hsa-mir-548bb, hsa-mir-6876, hsa-mir-4434, hsa-mir-1226, hsa-mir-2861, hsa-mir-628, hsa-mir-5095, hsa-mir-3620, hsa-mir-4742, hsa-mir-4438,
hsa-mir-103a-2, hsa-mir-4308, hsa-mir-873, hsa-mir-6775, hsa-mir-4745, hsa-mir-6728, hsa-mir-4721, hsa-mir-3133, hsa-mir-1302-11, hsa-mir-4668, hsa-mir-5006, hsa-mir-6746, hsa-mir-3150a, hsa-mir-3126, hsa-mir-4761, hsa-mir-7161, hsa-mir-4515, hsa-mir-548t, hsa-mir-4504, hsa-mir-4667, hsa-mir-4714, hsa-mir-4523, hsa-mir-6850, hsa-mir-30b, hsa-mir-3137,
hsa-mir-8485, hsa-mir-6748, hsa-mir-4781, hsa-mir-4786, hsa-mir-1228, hsa-mir-150, hsa-mir-6768, hsa-mir-3177, hsa-mir-6511b-2, hsa-mir-4292, hsa-mir-5090, hsa-mir-7106, hsa-let-7g, hsa-mir-130b, hsa-mir-6745, hsa-mir-548ac, hsa-mir-4723, hsa-mir-6848, hsa-mir-4727, hsa-mir-548d-1, hsa-mir-1248, hsa-mir-4663, hsa-mir-1913, hsa-mir-30c-1, hsa-mir-3610,
hsa-mir-542, hsa-mir-3135a, hsa-mir-6778, hsa-mir-4315-2, hsa-mir-6511b-1, hsa-mir-6079, hsa-mir-3936, hsa-mir-550a-2, hsa-mir-3939, hsa-mir-6513, hsa-mir-6839, hsa-mir-25, hsa-mir-4470, hsa-mir-760, hsa-mir-6890, hsa-mir-876, hsa-mir-548p, hsa-mir-324, hsa-mir-6827, hsa-mir-3142, hsa-mir-4525, hsa-mir-6810, hsa-mir-1233-2, hsa-mir-18a, hsa-mir-5001,
hsa-mir-6824, hsa-mir-7111, hsa-mir-5088, hsa-mir-3176, hsa-mir-664a, hsa-mir-7856, hsa-mir-3179-4, hsa-mir-5094, hsa-mir-450a-1, hsa-mir-4797, hsa-mir-6862-1, hsa-mir-6857, hsa-mir-5690, hsa-mir-6847, hsa-mir-4700, hsa-mir-454, hsa-mir-4458, hsa-mir-6838, hsa-mir-5687, hsa-mir-5194, hsa-mir-6124, hsa-mir-4526, hsa-mir-877, hsa-mir-619, hsa-mir-19a,
hsa-mir-6133, hsa-mir-638, hsa-mir-3146, hsa-mir-4684, hsa-mir-641, hsa-mir-6868, hsa-mir-548n, hsa-mir-1307, hsa-mir-2276, hsa-mir-1236, hsa-mir-3940, hsa-mir-6800, hsa-mir-556, hsa-mir-320a, hsa-let-7f-1, hsa-mir-6821, hsa-mir-4747, hsa-mir-1233-1, hsa-mir-6804, hsa-mir-326, hsa-mir-3688-2, hsa-mir-590, hsa-mir-7705, hsa-mir-4744, hsa-mir-1278,
hsa-mir-558, hsa-mir-6829, hsa-mir-92b, hsa-mir-6739, hsa-mir-491, hsa-mir-3655, hsa-mir-4706, hsa-mir-7110, hsa-mir-5192, hsa-mir-1256, hsa-mir-3115, hsa-mir-378e, hsa-mir-3064, hsa-mir-4659a, hsa-mir-6762, hsa-mir-1825, hsa-mir-3179-1, hsa-mir-1293, hsa-mir-1304, hsa-mir-579, hsa-mir-939, hsa-mir-1909, hsa-mir-1294, hsa-mir-3200, hsa-mir-378d-2,
hsa-mir-766, hsa-mir-652, hsa-mir-6822, hsa-mir-8077, hsa-mir-6859-3, hsa-mir-153-2, hsa-mir-4485, hsa-let-7a-1, hsa-mir-6793, hsa-mir-937, hsa-mir-4653, hsa-mir-6893, hsa-mir-5682, hsa-mir-6794, hsa-mir-1290, hsa-mir-6818, hsa-mir-96, hsa-mir-6895, hsa-mir-4804, hsa-mir-6805, hsa-mir-4730, hsa-mir-1306, hsa-mir-4424, hsa-mir-4498, hsa-mir-6801,
hsa-mir-296, hsa-mir-3618, hsa-mir-6851, hsa-mir-608, hsa-mir-4306, hsa-mir-4467, hsa-mir-3161, hsa-mir-4707, hsa-mir-4680, hsa-mir-3198-2, hsa-mir-4753

Transcription factor: BAHCC1 (BAH domain and coiled-coil containing 1)
